Disease: autosomal recessive nonsyndromic deafness 94
Species: Xenopus tropicalis
Database: Alliance of Genome Resources disease annotations
Description: An autosomal recessive nonsyndromic deafness characterized by prelingual profound sensorineural hearing loss that has material basis in homozygous or compound heterozygous mutation in the NARS2 gene on chromosome 11q14.1.
Identifier: DOID:0111641
Synonyms: autosomal recessive deafness 94; DFNB94; HEARING LOSS, AUTOSOMAL RECESSIVE 94
Parent terms: is a autosomal recessive nonsyndromic deafness
Evidence codes: IEA electronic annotation

Associated genes (1):
- nars2 (asparaginyl-tRNA synthetase 2, mitochondrial): implicated via orthology, IEA based on NARS2 (Hsa)
